# endoplasmic reticulum stress-induced pre-emptive quality control

Organism: Mus musculus
Source: Gene Ontology annotations
Aspect: biological process
Evidence codes: IEA electronic annotation; ISO sequence orthology; ISS sequence or structural similarity

The response to endoplasimic reticulum stress in which nascent proteins are degraded by attenuation of their translocation into the ER followed by rerouting to the cytosol without cleavage of the signal peptide, and subsequent degradation by the proteasome.

Genes annotated directly (2):
- Bag6 (BCL2-associated athanogene 6): involved in, ISS; IEA; ISO
- Vcp (valosin containing protein): involved in, ISS; IEA; ISO

Identifier: GO:0061857
Synonyms: ER pQC; ER stress-indiced pre-emptive quality control
Parent terms: is a response to endoplasmic reticulum stress
